oral ectoderm
Danio rerio, FishEnrichr library Phenotype GeneRIF Predicted zscore

Set type: genes predicted for the term from their co-expression with genes already linked to it

Genes (81):
ackr3b, ajuba, alcamb, amotl2a, angptl2b, boc, cav1, cdh2, cdon, cemip2, cnn2, col18a1a, col1a1a, col1a1b, col4a5, col4a6, creb3l2, cxcl12b, cyp26b1, dld, dlx3b, dusp6, ephb4b, erbb2, fbn3,
fgf3, fgfr1a, fgfr2, foxc1a, foxc1b, frem1b, fzd2, fzd7a, fzd7b, gli2a, gli2b, gpc4, hapln1a, hmcn2, id1, igf2bp1, ism1, itga8, itgav, krt8, lama5, lamb1a, lfng, lum, mmp14a,
mmp2, myh10, net1, nog1, notch3, nrarpa, ntn2, pard6gb, pcdh18b, plod1a, ptch2, rasl11b, sdc2, serpinh1b, sfrp1a, sfrp5, shhb, slit3, smo, sox9a, sparc, sulf1, tbx2b, tfap2a, tgfb3,
vclb, wls, wnt5b, yap1, ybx1, znf503
